# epithelium

Organism: Drosophila melanogaster
Source: FlyBase phenotype annotations (phenotypic class, or the anatomical structure affected)
Further genes annotated only to more specific terms: 1031

Portion of tissue, that consists of one or more layers of cells with distinct apical-basal polarity, connected to each other by cell junctions.

Genes whose perturbation gives this phenotype (18):
- dia (diaphanous): dia<5> (somatic clone) PMID:17656094
- ALiX (ALG-2 interacting protein X): ALiX<f03094> (oogenesis) PMID:35587967
- CG14427 (uncharacterized protein): moat<2A> (embryonic stage) PMID:38922850
- tum (tumbleweed): tum<AR2> (embryonic stage) PMID:16280552; tum<DH15> (extended germ band stage) PMID:16280552
- TSG101 (Tumor susceptibility gene 101): TSG101<2> (somatic clone) PMID:24762813
- Nrx-IV (Neurexin IV): Nrx-IV<711> (embryonic stage) PMID:22022470; Nrx-IV<2511> (embryonic stage) PMID:22022470
- Pis (Phosphatidylinositol synthase): Pis<1> PMID:24828534; Pis<FJ78> PMID:24828534; Pis<FM18> PMID:24828534; 2 more
- flw (flapwing): flw<1> (somatic clone) PMID:17656094; flw<6> PMID:17656094
- Rok (Rho kinase): Rok<2> (somatic clone) PMID:17656094
- Vps60 (Vacuolar protein sorting 60): Vps60<d08528-f02548> (somatic clone) PMID:24762813
- chem (chem): chem<1> (embryonic stage) PMID:27920954; chem<5> (embryonic stage) PMID:27920954; chem<3> (embryonic stage) PMID:27920954
- Hakai (hakai): Hakai<1> (germline clone) PMID:19682089
- RhoGAP19D (Rho GTPase activating protein at 19D): RhoGAP19D<unspecified> (embryonic stage, maternal effect) PMID:33646271
- Vps2 (Vacuolar protein sorting 2): Vps2<2> (somatic clone - Minute background, third instar larval stage) PMID:23676709
- sdk (sidekick): sdk<MB05054> (pupal stage) PMID:31353316
- sqh (spaghetti squash): sqh<AX3> (somatic clone) PMID:17656094; sqh<SuperNova-Red> (pupal stage, conditional) PMID:31353316
- Eogt (EGF-domain O-GlcNAc transferase): Eogt<Δ7.4> PMID:22158438
- Vps25 (Vacuolar protein sorting 25): Vps25<A3> (somatic clone) PMID:24762813

Identifier: FBbt:00007005
Parent terms: is a portion of tissue
Child terms with annotated genes: epithelial cell (542); cuboidal/columnar epithelium (514); squamous epithelium (69); epithelial furrow (95); epithelial tube (483); gonadal sheath epithelium (1); ejaculatory duct epithelium (2)
